Organism: Homo sapiens
Source: Harmonizome dataset HMDB Metabolites of Enzymes
Set type: metabolite
Association: protein-metabolite associations by manual literature curation
Measurement: association by literature curation

Genes (34):
- PNPLA3 (patatin like domain 3, 1-acylglycerol-3-phosphate O-acyltransferase)
- PLB1 (phospholipase B1)
- MGLL (monoglyceride lipase)
- DGAT2 (diacylglycerol O-acyltransferase 2)
- APOA4 (apolipoprotein A4)
- PNLIPRP2 (pancreatic lipase related protein 2 (gene/pseudogene))
- APOC3 (apolipoprotein C3)
- MTTP (microsomal triglyceride transfer protein)
- CPT2 (carnitine palmitoyltransferase 2)
- PNPLA4 (patatin like domain 4, phospholipase and triacylglycerol lipase)
- PNLIPRP1 (pancreatic lipase related protein 1)
- MOGAT1 (monoacylglycerol O-acyltransferase 1)
- APOB (apolipoprotein B)
- LPL (lipoprotein lipase)
- LIPA (lipase A, lysosomal acid type)
- APOE (apolipoprotein E)
- CPT1B (carnitine palmitoyltransferase 1B)
- MOGAT2 (monoacylglycerol O-acyltransferase 2)
- LIPC (lipase C, hepatic type)
- LIPG (lipase G, endothelial type)
- CES1 (carboxylesterase 1)
- LIPF (lipase F, gastric type)
- DGAT1 (diacylglycerol O-acyltransferase 1)
- APOA1 (apolipoprotein A1)
- CETP (cholesteryl ester transfer protein)
- P4HB (prolyl 4-hydroxylase subunit beta)
- SLC27A1 (solute carrier family 27 member 1)
- LIPE (lipase E, hormone sensitive type)
- CD36 (CD36 molecule (CD36 blood group))
- APOA5 (apolipoprotein A5)
- PNLIP (pancreatic lipase)
- CEL (carboxyl ester lipase)
- CPT1A (carnitine palmitoyltransferase 1A)
- MOGAT3 (monoacylglycerol O-acyltransferase 3)

Gene set: TG(22:5(7Z,10Z,13Z,16Z,19Z)/18:3(9Z,12Z,15Z)/o-18:0)
Link: http://www.hmdb.ca/metabolites/HMDB55875
